Organism: Rattus norvegicus
Source: Gene Ontology annotations
Aspect: molecular function
Evidence codes: IBA biological aspect of ancestor; IDA direct assay; IEA electronic annotation; ISO sequence orthology

Genes annotated directly (4):
- Echs1 (enoyl-CoA hydratase, short chain 1): enables, IEA
- Eci1: enables, IDA PMID:11781327; IDA PMID:1958319; IEA; IBA; 1 more
- Eci2: enables, IDA PMID:11781327; IEA; IBA; ISO
- Ehhadh (enoyl-CoA hydratase and 3-hydroxyacyl CoA dehydrogenase): enables, IDA PMID:11781327; IDA PMID:12106015; IEA

GO term: delta(3)-delta(2)-enoyl-CoA isomerase activity
Catalysis of the reactions: a (3Z)-enoyl-CoA = a 4-saturated (2E)-enoyl-CoA or a (3E)-enoyl-CoA = a 4-saturated (2E)-enoyl-CoA.
Identifier: GO:0004165
Synonyms: delta3-cis-delta2-trans-enoyl-CoA isomerase; delta3-delta2 enoyl-CoA isomerase activity
Parent terms: is a intramolecular oxidoreductase activity, transposing C=C bonds
